# Irregular menstrual cycle/bleeding

Organism: Homo sapiens
Source: Enrichr library PheWeb 2019
Set type: genes mapped to variants associated with a trait
Resource: http://pheweb.sph.umich.edu/

Genes (35):
- SPAG17 (sperm associated antigen 17)
- PRSS23 (serine protease 23)
- GRIN3A (glutamate ionotropic receptor NMDA type subunit 3A)
- SMC2 (structural maintenance of chromosomes 2)
- LARGE1 (LARGE xylosyl- and glucuronyltransferase 1)
- PCSK2 (proprotein convertase subtilisin/kexin type 2)
- DDX18 (DEAD-box helicase 18)
- DCBLD1 (discoidin, CUB and LCCL domain containing 1)
- RIPK2 (receptor interacting serine/threonine kinase 2)
- TWIST2 (twist family bHLH transcription factor 2)
- OTOR (otoraplin)
- ITGA4 (integrin subunit alpha 4)
- RP11-793H13.10
- ASB1 (ankyrin repeat and SOCS box containing 1)
- PRKAG2 (protein kinase AMP-activated non-catalytic subunit gamma 2)
- ZNF99 (zinc finger protein 99)
- PLCB1 (phospholipase C beta 1)
- CCDC102B (coiled-coil domain containing 102B)
- ICE1 (interactor of little elongation complex ELL subunit 1)
- FAM216B (family with sequence similarity 216 member B)
- ATP8A1 (ATPase phospholipid transporting 8A1)
- TNFSF11 (TNF superfamily member 11)
- GNG12 (G protein subunit gamma 12)
- ATF7 (activating transcription factor 7)
- WWOX (WW domain containing oxidoreductase)
- GOPC (golgi associated PDZ and coiled-coil motif containing)
- GLUL (glutamate-ammonia ligase)
- RP11-389E17.1
- COL22A1 (collagen type XXII alpha 1 chain)
- NOX3 (NADPH oxidase 3)
- KHDRBS3 (KH RNA binding domain containing, signal transduction associated 3)
- P2RX7 (purinergic receptor P2X 7)
- FGF14 (fibroblast growth factor 14)
- PPP4R3A (protein phosphatase 4 regulatory subunit 3A)
- MGLL (monoglyceride lipase)
